heme A biosynthetic process
Saccharomyces cerevisiae S288C, Gene Ontology annotations

The chemical reactions and pathways resulting in the formation of heme A, a derivative of heme found in cytochrome aa3.

Identifier: GO:0006784
Synonyms: haem A biosynthesis; haem A biosynthetic process; heme A anabolism; heme A biosynthesis; heme A formation; heme A synthesis
Parent terms: is a heme biosynthetic process
Aspect: biological process
Evidence codes: IBA biological aspect of ancestor; IEA electronic annotation; IGI genetic interaction; IMP mutant phenotype

Genes annotated directly (3):
- COX10 (protoheme IX farnesyltransferase): involved in, IMP PMID:8118433; IBA; IEA
- COX15 (Cox15p): involved in, IGI with YAH1 PMID:11788607; IMP PMID:11788607; IEA; IBA
- YAH1 (adrenodoxin): involved in, IGI with COX15 PMID:11788607; IMP PMID:11788607
